# Adenoma, Basal Cell

Organism: Homo sapiens
Source: DisGeNET, all sources
Class: Neoplastic Process

Score 0.3 or more (36):
- CTNNB1 (catenin beta 1)
- APC (APC regulator of Wnt signaling pathway)
- ALOX5 (arachidonate 5-lipoxygenase)
- ATP1A1 (ATPase Na+/K+ transporting subunit alpha 1)
- ATP2A3 (ATPase sarcoplasmic/endoplasmic reticulum Ca2+ transporting 3)
- ATP2B3 (ATPase plasma membrane Ca2+ transporting 3)
- BCL2 (BCL2 apoptosis regulator)
- BCL2L1 (BCL2 like 1)
- CACNA1D (calcium voltage-gated channel subunit alpha1 D)
- CYP1B1 (cytochrome P450 family 1 subfamily B member 1)
- GJA1 (gap junction protein alpha 1)
- GJB1 (gap junction protein beta 1)
- IGF1 (insulin like growth factor 1)
- KCNJ5 (potassium inwardly rectifying channel subfamily J member 5)
- KRAS (KRas proto-oncogene, GTPase)
- MTRR (5-methyltetrahydrofolate-homocysteine methyltransferase reductase)
- MUC2 (mucin 2, oligomeric mucus/gel-forming)
- NF1 (neurofibromin 1)
- PRL (prolactin)
- PTMA (prothymosin alpha)
- SELENOP (selenoprotein P)
- SLC19A1 (solute carrier family 19 member 1)
- TCN2 (transcobalamin 2)
- TP53 (tumor protein p53)
- TSHR (thyroid stimulating hormone receptor)
- TXNRD1 (thioredoxin reductase 1)
- VHL (von Hippel-Lindau tumor suppressor)
- AIP (AHR interacting HSP90 co-chaperone)
- ABCG2 (ATP binding cassette subfamily G member 2 (JR blood group))
- SUZ12 (SUZ12 polycomb repressive complex 2 subunit)
- AMACR (alpha-methylacyl-CoA racemase)
- TRPM7 (transient receptor potential cation channel subfamily M member 7)
- MIR144 (microRNA 144)
- MIR345 (microRNA 345)
- MIR425 (microRNA 425)
- MIR497 (microRNA 497)

Score below 0.1, mostly text-mined (13):
MYB, NOS1, NOS2, ADK, AR, CYLD, NFIB, PIK3CA, TLE1, AXIN1, AXIN2, LEF1, ANO1

UMLS: C0205646
